# BAG5

Organism: Homo sapiens
Source: miEAA, miRTarBase mature

microRNAs (24):
hsa-let-7b-5p, hsa-miR-1-3p, hsa-miR-124-3p, hsa-miR-127-3p, hsa-miR-1275, hsa-miR-128-1-5p, hsa-miR-128-2-5p, hsa-miR-155-5p, hsa-miR-328-5p, hsa-miR-383-3p, hsa-miR-4260, hsa-miR-450a-2-3p, hsa-miR-4665-5p, hsa-miR-4767, hsa-miR-484, hsa-miR-5572, hsa-miR-615-3p, hsa-miR-6751-5p, hsa-miR-6795-5p, hsa-miR-6803-5p, hsa-miR-6877-5p, hsa-miR-6885-5p, hsa-miR-6887-5p, hsa-miR-7109-5p
